Organism: Homo sapiens
Source: miEAA, GO Annotations indirect mature

microRNAs (1):
hsa-miR-30a-5p

microRNA set: oxygen metabolic process (GO:0072592)
